Set: chronic lymphocytic leukemia; leukemia, lymphocytic, chronic, b-cell
Species: Homo sapiens
Database: Harmonizome dataset GAD Gene-Disease Associations
Description: disease cluster belonging to disease group cancer (Genetic Association Database)
Set type: disease
Association: gene-disease associations curated from genetic association studies
Measurement: genetic association by data aggregation from genome-wide association and other genetic association studies

Genes (17):
IGH, BCL2L11, IRF5, MADD, IRF4, IGHV3-21, PRKD2, FCGR2A, STRN4, ACOXL, TP53, SP140, SP110, SPI1, FCGR3A, GRAMD1B, MDM2
